# CCHS WITH HIRSCHSPRUNG DISEASE

Organism: Homo sapiens
Source: DisGeNET, all sources
Class: Disease or Syndrome; Congenital Abnormality

Score 0.3 or more (5):
PHOX2B, RET, ASCL1, EDN3, GDNF

Score below 0.1, mostly text-mined (2):
CYP11B1, CYP11B2

UMLS: C1859049
